Organism: Mus musculus
Source: Mouse Genome Informatics, Mammalian Phenotype annotations of single-gene genotypes

Genes whose perturbation gives this phenotype (2):
- Atp6ap2 (ATPase, H+ transporting, lysosomal accessory protein 2): Atp6ap2<em1Nira>/Y PMID:33890822
- Nphp1 (nephronophthisis 1 (juvenile) homolog (human)): Nphp1<em1Lisu>/Nphp1<em1Lisu> PMID:34415307

Further genes annotated to more specific terms (29):
Actg2, Adm, Aga, Agtr1a, Braf, Cisd2, Cybb, Cyp11b2, Cyp4a10, Gpr4, Ilk, Mafb, Magi2, Mmp17, Mmut, Myh11, Ncoa3, Nmnat2, Phex, Podxl, Pou3f3, Ptger1, Ptprc, Scnn1g, Slc26a7,
Tgfb1, Thra, Vav2, Wnk1

Phenotype: decreased urine output
a reduction in the volume of urine produced and excreted or the absence of urine production and excretion
Identifier: MP:0031358
Synonyms: decreased urine volume; reduced urine output; reduced urine volume
Parent terms: is a abnormal urination
Child terms with annotated genes: oliguria (22); anuria (7)
